Jaundice, Obstructive
Homo sapiens, Enrichr library DisGeNET

Set type: genes associated with a disease
Resource: https://www.disgenet.org

Genes (19):
ABCB4, LBP, TGFA, ALB, CCL2, ABCC2, CFH, CYP3A4, SYCE1L, PNPLA6, UCP2, PCNA, ABCC3, ADM, GH1, MIR29A, CD14, KLHL1, PRLR
